GO term: negative regulation of interleukin-1-mediated signaling pathway
Species: Danio rerio
Database: Gene Ontology annotations
Description: Any process that stops, prevents or reduces the frequency, rate or extent of interleukin-1-mediated signaling pathway.
Identifier: GO:2000660
Synonyms: negative regulation of IL-1-mediated signaling pathway; negative regulation of interleukin-1-mediated signalling pathway
Parent terms: is a negative regulation of cytokine-mediated signaling pathway; is a regulation of interleukin-1-mediated signaling pathway
Regulates: negatively regulates interleukin-1-mediated signaling pathway
Aspect: biological process
Evidence codes: IBA biological aspect of ancestor; IEA electronic annotation

Genes annotated directly (1):
- otud4 (OTU deubiquitinase 4): involved in, IBA; IEA
